Compound: niclosamide
Species: Homo sapiens
Database: DSigDB
Evidence: PubChem bioassay activity

Targets (43):
- AHR (aryl hydrocarbon receptor): AhR Potency (uM) 0.181246 uM; AhR Potency (uM) 0.193312 uM; Potency 0.2113 uM; Potency 1.4125 uM
- ATXN2 (ataxin 2): Potency 3.9811 uM
- CFTR (CF transmembrane conductance regulator)
- CRHBP (corticotropin releasing hormone binding protein)
- CRHR2 (corticotropin releasing hormone receptor 2)
- CYP19A1 (cytochrome P450 family 19 subfamily A member 1): Potency 1.9331 uM
- CYP1A2 (cytochrome P450 family 1 subfamily A member 2)
- CYP2C9 (cytochrome P450 family 2 subfamily C member 9): Potency 0.631 uM; Potency 2.5119 uM
- CYP2D6 (cytochrome P450 family 2 subfamily D member 6 (gene/pseudogene)): Potency 31.6228 uM
- CYP3A4 (cytochrome P450 family 3 subfamily A member 4): Potency 3.1623 uM; Potency 15.8489 uM
- DRD1 (dopamine receptor D1)
- EHMT2 (euchromatic histone lysine methyltransferase 2): Potency 7.9433 uM
- ESR1 (estrogen receptor 1): Potency 0.8413 uM; ER Potency (uM) 0.943918 uM
- GCK (glucokinase)
- GMNN (geminin DNA replication inhibitor): Potency 0.3162 uM; Potency 3.1623 uM
- HCRTR1 (hypocretin receptor 1)
- HIF1A (hypoxia inducible factor 1 subunit alpha): Potency 2.5119 uM
- IDH1 (isocitrate dehydrogenase (NADP(+)) 1): Potency 0.3663 uM
- IL1B (interleukin 1 beta)
- MAPT (microtubule associated protein tau): Potency 7.0795 uM
- MDM2 (MDM2 proto-oncogene)
- MDM4 (MDM4 regulator of p53)
- MITF (melanocyte inducing transcription factor)
- MTOR (mechanistic target of rapamycin kinase): Potency 1.1668 uM; Potency 2.0749 uM
- NFE2L2 (NFE2 like bZIP transcription factor 2): Potency 3.0638 uM
- NLRP3 (NLR family pyrin domain containing 3)
- NPC1 (NPC intracellular cholesterol transporter 1): Potency 0.0398 uM; Potency 0.0651 uM
- NR0B1 (nuclear receptor subfamily 0 group B member 1)
- OXTR (oxytocin receptor)
- PKM (pyruvate kinase M1/2): Potency 3.1623 uM
- RAB9A (RAB9A, member RAS oncogene family): Potency 0.1 uM
- RXRA (retinoid X receptor alpha): Potency 2.5119 uM
- SENP6 (SUMO specific peptidase 6)
- SENP7 (SUMO specific peptidase 7)
- SENP8 (SUMO peptidase family member, NEDD8 specific)
- SMN1 (survival of motor neuron 1, telomeric)
- SMN2 (survival of motor neuron 2, centromeric): Potency 0.1259 uM; Potency 25.1189 uM
- STK33 (serine/threonine kinase 33)
- TDP1 (tyrosyl-DNA phosphodiesterase 1): Potency 0.1679 uM; Potency 0.5805 uM; Potency 0.5957 uM; Potency 2.9093 uM
- THPO (thrombopoietin): Potency 0.1 uM
- TNFRSF10B (TNF receptor superfamily member 10b)
- TP53 (tumor protein p53): Potency 0.5012 uM; Potency 3.9811 uM
- TSHR (thyroid stimulating hormone receptor): Potency 0.3381 uM; Potency 0.5012 uM; Potency 1.0 uM
